# Hematuria

Organism: Homo sapiens
Source: DisGeNET, curated associations
Class: Disease or Syndrome

Associated genes (9):
- COL4A5 (collagen type IV alpha 5 chain): score 0.48; GENOMICS_ENGLAND; 1 papers
- COL4A1 (collagen type IV alpha 1 chain): score 0.42; GENOMICS_ENGLAND; 3 papers
- CFHR5 (complement factor H related 5): score 0.42; GENOMICS_ENGLAND; 2 papers
- LMX1B (LIM homeobox transcription factor 1 beta): score 0.40; CTD; 1 papers
- MYH9 (myosin heavy chain 9): score 0.31; GENOMICS_ENGLAND; 1 papers
- F7 (coagulation factor VII): score 0.30; CTD; 1 papers
- PLAU (plasminogen activator, urokinase): score 0.30; CTD; 1 papers
- POMC (proopiomelanocortin): score 0.30; CTD; 2 papers
- ASPG (asparaginase): score 0.30; CTD; 1 papers

UMLS: C0018965
